Disease: acute monocytic leukemia
Species: Drosophila melanogaster
Database: Alliance of Genome Resources disease annotations
Description: A monocytic leukemia where the majority of monocytic cells are promonocytes.
Identifier: DOID:8864
Synonyms: acute monoblastic leukemia; acute monoblastic leukemia and acute monocytic leukemia; acute monoblastic leukemias; acute monocytic leukaemia; acute monocytic leukaemia without mention of remission; acute monocytic leukemia, FAB M5
Parent terms: is a monocytic leukemia; is a acute myeloid leukemia
Evidence codes: IEA electronic annotation

Associated genes (1):
- Alh (Alhambra): implicated via orthology, IEA based on MLLT10 (Hsa)
